19818417-Table2
Homo sapiens, Harmonizome dataset GeneSigDB Published Gene Signatures

Study: PMID:19818417
Link: http://genesigdb.org/genesigdb/signaturedetail.jsp?signatureId=19818417-Table2
Set type: PubMedID
Association: gene-PubMedID associations by PubMedID of publication reporting gene signature
Measurement: association by data aggregation

Genes (36):
CXCL1, MMP14, TIMP3, TNFSF12, IL10, IL1RN, CXCL2, TNFSF8, CCL8, CCL1, IL1B, CXCL8, TNFSF14, TNFSF15, TNFSF10, CSF2, EBI3, CCL15, CCL3L1, FLT3LG, XCL1, CCL2, LIF, IL6, TNF,
CCL4, CXCL10, CLCF1, NAMPTP1, FASLG, CCL7, LTB, MMP19, CXCL3, CCL20, CSF1
